# ZNF414 (zinc finger protein 414)

Organism: Homo sapiens
Source: ChEA3 tissue library, circulatory
Content: genes co-expressed with the factor in samples of this tissue

Co-expressed genes (300):
CPB1, FUT2BP, RP11-339B9.1, AZU1, RP11-791G16.2, OLA1P2, AARSD1, SWSAP1, TBXA2R, CTSW, RP11-34P1.1, LINC03042, EIF5AP2, SLC29A4, CDHR4, AC019109.1, KCNH6, TAT, POU2F3, CTB-159G17.3, CCNB3P1, RPL21P135, GABRG3, RP11-382D8.5, FOXD2,
RSPH10B2, RND1, UNGP1, PNPLA1, RP11-15G8.1, GBP1P1, CYP3A43, CTC-479C5.12, NR6A1, LLNLF-187D8.1, BCL2L14, MIXL1, MS4A10, RIPPLY3, PAQR7, PDZD7, NOG, KCNG4, RSPH10B, NEK8, PLD5, GSDMA, MTCO1P25, DLX6, LIN52,
ADD2, AICDA, BTN3A2, CNR2, DMWD, BMP3, VRK3, PCDHA9, ANKRD62, LILRA5, KLHL34, SULT1A1, TBX6, CFAP157, RP11-643G16.4, RRN3P3, SCYL3, ZNF688, SPACA9, SLC25A45, ARID3A, ZDHHC8BP, SCUBE1, IQCN, RP1-296G17.3,
RHBG, RP4-701O16.5, GPR35, MINAR2, ZNF280B, CTD-2521M24.4, UBXN6, GRM3, BAP1, SLC7A9, CNDP1, KB-1980E6.2, CRB1, AP1M1, CICP27, C1QTNF2, SLC26A4, FAM76A, IAPP, PRRT2, RPL23AP87, MIX23, SIX3, CADM1, FAM124A,
APOBEC3F, AFMID, LYPD5, AC091493.1, TDRD12, PPIL6, RP13-93L13.2, SLC17A8, LCMT2, PCDHA5, CTC-543D15.1, FAM110D, CNNM2, RP11-154D6.2, WDR97, RP11-451G4.2, DCD, RP11-503N18.5, PGBD5, FFAR2, RP5-994D16.11, AC013474.4, SLC25A48, PSPN, DDX25,
UBTFL9, LYPD4, GJD2, IGHVII-20-3, U2AF1L4, RP11-209M4.1, ELAVL3, C10orf67, SYT12, APOBEC3D, SLC60A2P1, AC004386.4, SLC3A1, RHOXF2B, CHST5, SLITRK5, GGT6, SYT14, STAC2, RP5-928E24.4, AC073055.2, TMEM105, RP11-492D6.3, THRB, CIAO3,
RP11-358L22.2, RP1-190J20.2, HMGN1P14, KCNJ14, METTL2A, ADAM29, GCM1, SLITRK2, RP11-617J18.1, AC005086.2, RND2, IZUMO2, KLK11, KLHL35, MYO3B, ZNF99, FAM186A, AMER3, RP11-628J14.1, SLC4A1, APOOL, RP11-480I12.9, CTD-2369P2.10, EEF1A1P31, PCDHB1,
LRRC4C, ABC7-42418200C9.1, HTATSF1P1, MARVELD3, NKX3-1, AC110926.4, MTHFD2P1, CIROZ, JUND, OPRK1, OR51E2, RASGRP4, OR9Q1, UPK3BL1, IBA57, RP11-570L14.1, RAB36, DPP6, BICDL2, TTLL2, RP11-354K4.1, RPS3AP46, CTD-2583A14.11, TTC22, CPEB1,
Z97634.3, UBE2L5, HOMER2, MYO15A, CAPN12, ANKS1B, PER2, ARHGEF26, RPS13P2, ZNF114, ARX, RIC8B, MDS2, MARCHF6, AGMAT, TSLIG3C, RP11-113I24.1, LIPH, CRIPTO3, DCAKD, KLHDC7A, RP11-58E21.1, HMGN2P17, ABC13-47656900H15.1, MACC1,
NUTF2, CLEC3A, CELF5, HNF4A, CRIPT, AC005176.2, PEAK3, TAPBP, TBR1, EIF3EP2, AC005154.7, UBTFL11, EYA1, FGF8, SENP7, IFNL3P1, SV2C, RP11-484L7.1, AC006509.7, PCNX2, ZMYND10, AC013470.8, EFCAB11, STK31, KAT7,
CCT6B, MOGAT3, BSND, CACNA1E, KCNJ3, FZD5, G6PC2, LDLRAD1, RP11-179A10.2, LPIN3, CEACAM8, ASIC2, ZNF843, COG8, TCF24, AARS1P1, ABC12-47043100G14.2, ABHD17AP7, AC003958.6, AC004062.2, AC004866.1, AC005040.3, AC005042.1, AC005176.1, AC005176.3,
AC005178.1, AC005626.3, AC005741.2, AC005777.3, AC005794.1, AC006070.12, AC006133.7, AC006328.1, AC006328.9, AC006335.10, AC006390.4, AC006499.9, AC007115.3, AC007322.1, AC007322.3, AC007322.5, AC007742.3, AC007967.2, AC007967.4, AC008622.1, AC008641.1, AC008984.7, AC009161.1, LINC03052, AC009237.6
